Organism: Homo sapiens
Source: Enrichr library lncHUB lncRNA Co-Expression
Set type: genes whose expression correlates most with the named gene across public RNA-seq samples
Resource: https://amp.pharm.mssm.edu/lnchub/

Genes (100):
ALX1, TRIM51, MRPL44, TRPV2, ST3GAL6, SOX5, TP53TG3B, MAGEC2, LZTS1, ROPN1, SLC45A2, SERPINE2, C10orf90, PRAME, CHCHD6, FMN1, MAGEC1, MFSD12, TTLL4, PMEL, DCT, EDNRB, ZNF280A, WDR46, MOK,
ZC3H13, MAGEA2B, ZNF106, MCOLN3, POLR3G, TP53TG3C, ABL2, MAGEA2, MITF, CXCL5, TFAP2A, TP53TG3F, EXTL1, CAPN3, ARHGEF11, SOX10, HMCN1, BTN2A2, MAD2L1BP, WDFY1, GAS2L3, FOXD3, SLC35B2, TBC1D7, FARP2,
BFSP1, MIA-RAB4B, CALU, ANKS1A, PIGF, MYO10, CD200R1L, TGDS, GPR180, PLOD3, CXCL8, TEKTIP1, TP53TG3E, HPS5, DHX33, MAGEA12, CDK2, VARS1, TP53TG3D, SHC4, ETV5, ENTHD1, ANXA5, IL12RB2, SH3TC2,
STX7, HPS4, SLC6A15, MYEF2, CYTH3, PAX3, SLC24A5, MLANA, POLR1B, ROPN1B, IRF4, MYO5A, S100B, TP53TG3, FCRLA, NSG1, TYR, PPT2, SLC9C1, ZNF697, PHACTR1, SNCA, MIA, SDCBP, AP1S2

Gene list: ERVMER61-1
